# cell junction assembly (GO:0034329)

Organism: Drosophila melanogaster
Source: FlyEnrichr library GO Biological Process 2018
Set type: genes annotated to a Gene Ontology biological process

Genes (12):
- alpha-Cat (alpha Catenin)
- aPKC (atypical protein kinase C)
- baz (bazooka)
- CadN2 (Cadherin-N2)
- cindr (CIN85 and CD2AP related)
- nullo (nullo)
- p120ctn (p120 catenin)
- Patj (patj)
- PDZ-GEF (PDZ domain-containing guanine nucleotide exchange factor)
- Rap1 (Rap1 GTPase)
- sdt (stardust)
- Tbcd (Tubulin-binding cofactor D)
